Organism: Homo sapiens
Source: miEAA, GO Annotations indirect mature

microRNAs (47):
- hsa-miR-103a-2-5p
- hsa-miR-103a-3p
- hsa-miR-124-3p
- hsa-miR-1273c
- hsa-miR-1299
- hsa-miR-138-5p
- hsa-miR-152-3p
- hsa-miR-152-5p
- hsa-miR-153-3p
- hsa-miR-15a-5p
- hsa-miR-15b-5p
- hsa-miR-16-5p
- hsa-miR-194-5p
- hsa-miR-195-5p
- hsa-miR-200b-3p
- hsa-miR-214-3p
- hsa-miR-29c-3p
- hsa-miR-324-5p
- hsa-miR-326
- hsa-miR-338-5p
- hsa-miR-34a-3p
- hsa-miR-34b-5p
- hsa-miR-363-5p
- hsa-miR-380-5p
- hsa-miR-3977
- hsa-miR-3978
- hsa-miR-424-5p
- hsa-miR-4496
- hsa-miR-4503
- hsa-miR-4782-5p
- hsa-miR-4790-3p
- hsa-miR-497-5p
- hsa-miR-513a-5p
- hsa-miR-516b-5p
- hsa-miR-570-3p
- hsa-miR-5706
- hsa-miR-593-3p
- hsa-miR-601
- hsa-miR-6128
- hsa-miR-651-3p
- hsa-miR-665
- hsa-miR-6792-5p
- hsa-miR-6838-5p
- hsa-miR-708-5p
- hsa-miR-875-3p
- hsa-miR-885-3p
- hsa-miR-940

microRNA set: regulation of activated T cell proliferation (GO:0046006)
